Organism: Canis lupus familiaris
Source: Gene Ontology annotations
Aspect: biological process
Evidence codes: IBA biological aspect of ancestor; IEA electronic annotation

Genes annotated directly (3):
- ELMOD2 (ELMO domain containing 2): involved in, IBA; IEA
- HERC5 (HECT and RLD domain containing E3 ubiquitin protein ligase 5): involved in, IEA
- TRAF3 (TNF receptor associated factor 3): involved in, IEA

Further genes annotated to more specific terms (23):
- ATG12 (autophagy related 12)
- ATG5 (autophagy related 5)
- CGAS (cyclic GMP-AMP synthase)
- DTX3L (deltex E3 ubiquitin ligase 3L)
- HSP90AA1 (heat shock protein 90 alpha family class A member 1)
- IFNLR1 (interferon lambda receptor 1)
- IFT54 (intraflagellar transport 54)
- IL12B (interleukin 12B)
- IL12RB1 (interleukin 12 receptor subunit beta 1)
- IL23A (interleukin 23 subunit alpha)
- IL23R (interleukin 23 receptor)
- ILRUN (inflammation and lipid regulator with UBA-like and NBR1-like domains)
- ITCH (itchy E3 ubiquitin protein ligase)
- MAVS (mitochondrial antiviral signaling protein)
- PTPN22 (protein tyrosine phosphatase non-receptor type 22)
- PYCARD (PYD and CARD domain containing)
- SELENOK (selenoprotein K)
- SIN3A (SIN3 transcription regulator family member A)
- TARBP2 (TARBP2 subunit of RISC loading complex)
- TOMM70 (translocase of outer mitochondrial membrane 70)
- TRAF3IP2 (TRAF3 interacting protein 2)
- TRIM22 (tripartite motif containing 22)
- TRIM44 (tripartite motif containing 44)

GO term: regulation of defense response to virus
Any process that modulates the frequency, rate or extent of the antiviral response of a cell or organism.
Identifier: GO:0050688
Synonyms: regulation of antiviral response
Parent terms: is a regulation of response to biotic stimulus; is a regulation of defense response; is a regulation of response to external stimulus
Regulates: regulates defense response to virus
Child terms with annotated genes: negative regulation of defense response to virus (6); regulation of defense response to virus by host (18)
